trophoblastic neoplasm
Rattus norvegicus, Alliance of Genome Resources disease annotations

A germ cell and embryonal cancer that derives from trophoblastic tissue.

Identifier: DOID:4085
Synonyms: Trophoblast Cancer; trophoblast cancers; Trophoblastic Cancer; Trophoblastic Cancers; trophoblastic neoplasms; Trophoblastic Tumor
Parent terms: is a germ cell and embryonal cancer; is a Germ Cell and Embryonal Neoplasms; is a Neoplastic Pregnancy Complications
Child terms with annotated genes: gestational trophoblastic neoplasm (10); choriocarcinoma (11)
Evidence codes: IEA electronic annotation

Associated genes (3):
- Ang (angiogenin): marker via orthology, IEA based on ANG (Hsa)
- Ang2 (angiogenin, ribonuclease A family, member 2): marker via orthology, IEA based on ANG (Hsa)
- Kiss1 (KiSS-1 metastasis-suppressor): marker via orthology, IEA based on KISS1 (Hsa)

Further genes annotated to more specific terms (20):
Timp3, Mei1, Pdgfb, Gpc3, Alpp, Mlh1, Mmp2, Akp3, Fgf8, Pdgfrb, Khdc3, Top6bl, Msh2, Insr, Eftud2, Cga, Nlrp2, Alpi, Alpl, Igf2
